Panthera onca: curated Gene Ontology annotations
Source: UniProt-GOA
Evidence codes: ISS sequence or structural similarity

plasma membrane (cellular component, GO:0005886)
- MC1R (Melanocyte-stimulating hormone receptor): located in, ISS
